# Burkitt lymphoma

Organism: Xenopus tropicalis
Source: Alliance of Genome Resources disease annotations
Evidence codes: IEA electronic annotation

A mature B-cell neoplasm of B-cells found in the germinal center.

Associated genes (6):
- calr (calreticulin): implicated via orthology, IEA based on CALR (Hsa)
- myc (MYC proto-oncogene, bHLH transcription factor): implicated via orthology, IEA based on MYC (Hsa), Myc (Mmu)
- bcl2l2 (BCL2-like 2): marker via orthology, IEA based on BCL2L2 (Hsa)
- btk (Bruton tyrosine kinase): implicated via orthology, IEA based on BTK (Hsa)
- cd40 (CD40 molecule, TNF receptor superfamily member 5): implicated via orthology, IEA based on CD40 (Hsa)
- cd79b (CD79b molecule): implicated via orthology, IEA based on CD79B (Hsa)

Identifier: DOID:8584
Synonyms: African lymphoma; BL; Burkitt's Leukemia; Burkitt's Lymphoma; Burkitt's Tumor; Burkitt's tumor or lymphoma
Parent terms: is a Epstein-Barr virus infectious disease; is a mature B-cell neoplasm
